Phenotype: abnormal long-term memory
Species: Drosophila melanogaster
Database: FlyBase phenotype annotations (phenotypic class, or the anatomical structure affected)
Description: Phenotype that is any abnormality in long-term memory (GO:0007616). 'long-term memory' is defined as: 'The memory process that deals with the storage, retrieval and modification of information a long time (typically weeks, months or years) after receiving that information. This type of memory is typically dependent on gene transcription regulated by second messenger activation.'
Identifier: FBcv:0007503
Parent terms: is a abnormal memory
Child terms with annotated genes: decreased efficacy of long-term memory (4)
Aspect: phenotypic class

Genes whose perturbation gives this phenotype (2):
- uex (unextended): uex<MI01943> (recessive) PMID:33242000; uex<T626NRR> (recessive) PMID:33242000
- Pen (Pendulin): Pen<mbmB> (adult stage, recessive) PMID:31965871

Further genes annotated to more specific terms (4):
- CG1640 (uncharacterized protein)
- CoRest (CoRest)
- Graf (GTPase regulator associated with FAK)
- rsh (radish)
